Organism: Homo sapiens
Source: Enrichr library DisGeNET
Set type: genes associated with a disease
Resource: https://www.disgenet.org

Genes (13):
- VEGFA (vascular endothelial growth factor A)
- TAPBP (TAP binding protein)
- TAGLN2 (transgelin 2)
- FSD1 (fibronectin type III and SPRY domain containing 1)
- MICA (MHC class I polypeptide-related sequence A)
- MIR375 (microRNA 375)
- TP53 (tumor protein p53)
- PNP (purine nucleoside phosphorylase)
- MIR874 (microRNA 874)
- LDHB (lactate dehydrogenase B)
- FGF2 (fibroblast growth factor 2)
- FSD1L (fibronectin type III and SPRY domain containing 1 like)
- PPP1CA (protein phosphatase 1 catalytic subunit alpha)

Set: Maxillary Sinus Squamous Cell Carcinoma
